Synaptic term: postsynaptic septin cytoskeleton
Species: Homo sapiens
Database: SynGO
GO term: GO:0150050

Annotated genes (1):
- SEPTIN7 (septin 7): PMID 28065648 (intacttissue, cultneuron, confocal, ip, overexpression, antagonist)
